Disease: Brown Oculocutaneous Albinism
Species: Homo sapiens
Database: Rat Genome Database disease ontology annotations
Identifier: DOID:9004823
Parent terms: is a oculocutaneous albinism
Evidence codes: IAGP association of genotype and phenotype

Genes annotated directly (1):
- OCA2 (OCA2 melanosomal transmembrane protein): IAGP PMID:11179026
